GO term: negative regulation of gluconeogenesis
Species: Candida parapsilosis CDC317
Database: Gene Ontology annotations
Description: Any process that stops, prevents, or reduces the frequency, rate or extent of gluconeogenesis.
Identifier: GO:0045721
Synonyms: down regulation of gluconeogenesis; down-regulation of gluconeogenesis; downregulation of gluconeogenesis
Parent terms: is a regulation of gluconeogenesis; is a negative regulation of biosynthetic process; is a negative regulation of carbohydrate metabolic process; is a negative regulation of small molecule metabolic process
Regulates: negatively regulates gluconeogenesis
Aspect: biological process
Evidence codes: IEA electronic annotation

Genes annotated directly (1):
- TPK2 (cAMP-dependent protein kinase catalytic subunit): acts upstream of or within, IEA
